microRNA set: RP11-192H23.6
Species: Homo sapiens
Database: miEAA, NPInter mature

microRNAs (2):
hsa-miR-1197, hsa-miR-28-3p
